# Zfp512 (zinc finger protein 512)

Organism: Mus musculus
Source: DoRothEA, low-confidence levels D and E
Confidence scale: A (highest, curated) to E (lowest, predicted from motifs or co-expression)

Confidence E, positive mode of regulation (430):
Sema4f, Tbx19, Epc1, Rbm4, Braf, Frg1, Wdr75, Fam227b, Tfb1m, 3110040N11Rik, Nol8, Traf1, Cibar1, Exosc3, Pnn, Arhgef6, Fbxl2, Cmc1, Zfp160, Terf1, Epm2aip1, U2surp, 2410004B18Rik, Tbc1d19, Zfp2,
Atp6v1g2, Tk2, Hikeshi, Tex261, Ift25, Mus81, Eda2r, Dcun1d4, Acbd6, Zfp638, Crlf3, Sh2b1, Fam228b, Rad51d, Ppwd1, Rbm12b2, Lztr1, Chic1, Scai, Them4, Cyb561a3, Pagr1b, Dmtf1l, Napb, Tas2r110,
Caprin2, Zfp11, Acyp1, Lrch3, Cpsf7, Rapgef6, Slc38a9, Tgds, Map3k7, Flt3l, Ankrd49, Acd, Hectd2, Gdpd3, Tbcd, Zbtb25, Ssbp4, Gemin8, Elp1, Fra10ac1, Slc38a6, Ercc1, Zswim7, Phf11a, Osbpl7,
Ankrd10, Ager, Cep89, Mettl3, Zfp719, Cep70, Dyrk4, Kcnmb3, Pogz, Hdx, Jam3, Rbm14, Zfp84, Pycr2, Slc4a5, Zfp558, Lrrc37a, Cramp1, Alg6, Adprm, Zfp280d, Klc1, Fmnl3, Spag8, Lrp11,
1700030K09Rik, Pdcd7, Zfp141, Ric8b, Ccdc30, Pabir2, E2f5, Ift20, Dtx3, Cep44, Cfdp1, Angel2, Hnrnph3, Tas2r117, Zfp397, Zfp322a, Cdc16, Dido1, Zfp61, Cnpy2, Mosmo, Thumpd2, Spin2e, Rhoj, Anapc7,
Dpy19l2, Slc66a3, Tmem138, Supt20, Spef2, Tmem126b, Zkscan7, Slc26a11, Zcchc18, 4933427D14Rik, Khdc4, Phf11d, Zfp354b, B020011L13Rik, Aaas, Dlg4, Med10, Rbm4b, Zbtb26, Spata7, Ctps2, Setd4, Gatad1, Gabbr1, Dcp2,
Zfc3h1, Coa5, Phykpl, Vamp1, Trim52, L3mbtl1, Agk, Kansl3, Efcab7, Rftn2, Zfp286, Lats1, Pnisr, St7l, Ptprf, Mphosph8, Mrpl46, Parp6, Nup42, Iffo1, Med17, Utp6, Zfp182, Itgb1bp1, Nfatc4,
Igip, Kctd6, Zkscan17, Dnaaf10, Orc4, Kctd7, Luc7l3, Agbl3, Ddx17, Cnpy4, Zfp248, Lipt1, Metap1d, Cnot10, Zfp14, Zcchc12, Spin2d, Zranb2, Thyn1, Mill2, Fam216a, Tlcd5, Wdr77, Dffb, Spin2f,
Ccdc180, Ezh1, Serp2, Zfp386, Psip1, Dmtf1, Anks3, Tmem260, Tas2r136, Edc3, Kat2a, Vps45, N4bp2l2, Pagr1a, Dcakd, Cby1, Tmem116, Mlh3, Tefm, Klhdc1, Eif4a2, Inpp5b, Tjap1, Taf7, Phc1,
Cers5, Zbtb34, Enkd1, Senp5, Zfp90, Dtwd1, Tmem50b, Dut, Jazf1, Cdk20, Atf2, Ssty1, Czib, Nrf1, Osgepl1, Snrpn, Zdhhc6, Zfp74, Prpf38a, Prpf3, Ogg1, Kctd13, Ssty2, Tas2r123, Oga,
Las1l, Rbmx2, Zdhhc17, Fam185a, Crygs, Tspan31, Zfp78, Rnf215, Rrp8, Mitd1, Ifi35, Ap3m2, Rabl2, Max, Irf4, Slc27a5, Tas2r103, Lix1l, Thoc1, Bub3, Eno2, 1700003E16Rik, Rprd1a, Prelid3a, Phf11c,
Gcfc2, Nvl, Spin2g, Def8, Supt3, Phf11b, Pcid2, Tubd1, Med28, Ttc14, Stk32c, Srsf1, Tube1, Stx16, Rarg, Alg9, Vps72, Gsdmd, Pcnx4, Fgfr1op2, Ptgr3, Upf3b, Rgs17, Abhd10, Lpxn,
Cops7b, Eif2d, Ccs, Senp6, Nphp3, Cfap91, Glt8d1, Cpsf6, Aptx, Poldip3, Zfp691, Prr3, Ilkap, Polg2, Commd3, Morn4, Rab28, Abi2, Septin6, Rnaseh2c, Uqcc1, Smim8, Miso1, Tas2r120, Pip4k2b,
Tas2r115, Trmt10b, Cstf3, Bbs7, Tctn1, Slc35a1, Anapc4, Gdi1, Hnrnpd, Zscan18, Rgl2, Nek3, Thap3, Ppm1m, Herc4, Slc27a1, Ift81, Gatd1, Yae1d1, Zfand1, Micos10, Zfy2, Naalad2, Ankar, Pmpcb,
Sgip1, Cdkl3, Armcx2, Ptbp2, Ap4b1, Zfp605, Acbd4, Msantd2, Rufy2, Ndufaf7, Mplkip, Zfp169, Lrrc49, Trappc2, Cep290, Zfp637, Stx6, Poli, Wdr33, Tra2a, Trim56, Eed, Nphp1, Zfp62, Fnta,
Zrsr2-ps1, Shfl, Tbck, Bclaf3, Rfx3, Cep162, Tas2r140, Pwwp2a, Elp2, Trappc4, Dcp1b, Cryzl1, Ing4, Lman2l, Pms1, Zscan26, Sec22a, Prepl, Ccdc66, Atxn2, Bbs4, P3h1, Cdpf1, Inpp4a, Mill1,
Chtop, Iqcb1, Tardbp, Vamp2, Tas2r129, Robo3, Tas2r113, Parp16, Tas2r125, Adipor1, Snapc3, Rae1, Eid2b, Ccdc81, Unk, Zfy1, Crbn, Gnrh1, Cep43, Tas2r116, Ofd1, Zmym6, Mss51, Rbm12b1, Hemk1,
Trmt13, Tas2r109, Smyd5, Atg12, Tfcp2
